Transcription factor: ZNF436 (zinc finger protein 436)
Species: Homo sapiens
Database: ChEA3 tissue library, upper GI
Content: genes co-expressed with the factor in samples of this tissue

Co-expressed genes (300):
AC009237.11, BCLAF1P2, KB-1907C4.2, SNRPCP11, H2AZP4, SNRPCP10, CTD-2108O9.4, RP1-308E4.1, PPIAP23, TUBB3P1, THPO, GRP, ZNF735, RP1-140J1.4, RPL5P35, AF186192.5, CTD-2248H3.1, RPS12P24, RPL23AP75, SETP6, RPL23AP38, GAGE12E, CTD-2179L22.1, PTMAP3, RP11-267J23.4,
RP11-309L24.6, RP5-1120P11.4, IL12RB2, GLCE, RP11-651P23.2, GALNTL5, TMSB10P1, OTUD4P1, MTND2P29, C1GALT1P1, GPS2P2, RP11-157K17.5, TCEA1P4, POM121L9P, RP11-62E14.2, RPL12P20, LINGO3, PPIAP28, RP11-889L3.1, RPSAP37, PARP1P1, MIER3, LTO1P1, DRD2, DUSP8P5,
RP11-67P15.1, FTH1P12, LYSMD1, TAFA5, RNF169, NKAIN2, CPNE8, PLPPR5, AP001052.1, RP11-481H12.1, RP11-591L14.1, SPATA24, LINC00265-2P, RPS12P21, MKLN1, ZNF222, RP11-483K5.2, CTD-2207O23.10, LY6G6C, RPL5P26, AC019050.1, SOX18, ZNF737, LRFN2, PEX39,
MRGPRX3, PRSS48, RP11-2H8.4, RP3-455J7.3, SERTAD4, MPDZ, RPS4XP11, ZNF35, EIF4B, ZNF704, PPIAP15, RGP1, PDIA2, RASD1, OR7E55P, SLC7A13, TSPAN18, AC079807.3, YBX1P1, MGAT4D, EIF3F, EEF1A1P22, KDM1B, PRRX2, CRAMP1,
APC, UBE2A, JAKMIP3, TTLL2, RPL21P24, REEP1, RP11-555K12.1, MTM1, ZNF502, STAC, FAUP1, TTC38, SNX25, UTP25, PIANP, PLSCR5, GUCY1B1, SEMA4F, PIWIL4, RGL4, HTR1DP1, PIGZ, APBB2, CHRM2, PRXL2B,
EPHA10, RPL13AP7, C3orf38, RP5-1106E3.1, TH, ANKRD24, ZNF362, MTND4P16, MCHR2, TXNDC11, MYCBP2, NKX2-3, CAND2, CELF2, PLXDC2, KIF2A, CLTRN, CCDC97, STXBP1, AFAP1L1, GRIA4, ARHGEF12, GPRASP2, OPRL1, TTLL4,
TLK2P1, NALF2, NEURL1B, TNKS2, BCOR, RPS8P3, LAGE3P1, RP11-1415C14.3, ZNF772, KCNA2, GULP1, C8orf44, DYRK1A, PCYT1A, CTC-329H14.1, LRIG2, RAB6B, RALGDS, RPL6P21, ZNF823, WARS2, IQSEC1, RP11-526A4.1, RP11-446E24.4, FAM8A1,
RP4-803A2.1, AC055733.1, ADAM19, DRP2, GEM, WASF1, ABCA11P, FAT4, CAB39L, KLC4, RPL23P2, PTPN21, RP11-678L1.1, RIMS4, EFNA3, ZFP62, NBEA, MTND2P26, ZNF418, NOTCH2, MS4A4E, ZBTB44, DHX37, SC5D, SPATA2L,
PANK3, ARHGAP26, LA16C-306E5.1, TGFB3, MEGF8, VRK2, CAPRIN2, PJA1, PNOC, ZHX2, RP3-507I15.1, CCDC91, MCU, ASIC1, WASH2P, WASH5P, ST6GALNAC5, SNPH, TRERF1, NBPF8, CHD2, HGSNAT, OR7E21P, RPL7P41, DDX3X,
PPM1E, RP11-389C8.1, UNKL, SMIM8, MAPRE2, ZNF423, AFF4, KDR, TRANK1, SLC4A2, CH17-248H7.3, PSORS1C1, SLAMF6, PPIAL4D, FRRS1, FMN2, RPL21P136, PPP3CA, DSCC1, TRPM7, KIF13A, POLRMT, ATP8A2P3, GDF1, ZHX1,
ZFP91, DLGAP2, RP1-95L4.3, UNC13B, RP11-715I4.1, PHC1P1, SFPQ, TUB, PXDNL, AL161905.1, ZFAND5, CDH10, UBXN7, RP11-259P15.1, ERICH2, MTF1, ZBTB34, AC004158.1, PCDH12, ARFGAP1, RP11-366M4.1, KIAA0232, DST, RANBP10, RPL21P33,
SLC23A2, RING1, RASA3, CRY2, AC007163.1, MARK1, SLC6A11, TM4SF18, CLEC18B, NBPF19, RFX4, RNF25, RIMBP3C, NIPBL, ANKRD39, FAM27E3, ZNF763, RPL21P107, KNG1, PODXL, CLTCL1, DUSP10, SPAST, M1AP, ZDHHC2
